NFAT5 (nuclear factor of activated T cells 5)
Homo sapiens, ChEA3 tissue library, ovary

Content: genes co-expressed with the factor in samples of this tissue

Co-expressed genes (300):
VPS41, IQCH, CCT6A, DROSHA, SLC39A6, TAF5L, MTMR12, IQSEC1, RTN3P1, TMF1, DHRS12, C19orf67, COLEC12, ZBTB7A, ZNF112, SS18L1, NUP88, UGDH, RPL23AP66, ARHGEF10, RTL5, RP11-329J18.4, SH3D19, KDM3A, FIP1L1,
SPATS2, WAC, VEGFA, NRP1, GDI2P2, AC008686.1, SNX18P2, CROCCP3, RP11-347H15.2, HTRA3, PRPF39, MX2, BDP1, SF3A3P1, RP11-756P10.3, SLC6A6P1, MAK16, TREML2, KDM2A, TRA2A, ASIC2, NPM1P27, RP11-231N9.1, DNM1P47, MMP12,
CLIP2, LUC7L2, WASF3, GPR85, RP11-1223D19.2, ACVRL1, ANKRD39, SRSF11, ATG7, CAP1P2, LTBP2, GBP5, PCDHGA12, RP1-99E18.2, NDUFB4, SLC36A1, SYNE1, RP11-130L8.3, GTF2IP13, SLC24A1, SMC1A, R3HDM2, TPI1P3, NCKAP5, KLF2P1,
MMEL1, FKBP4P1, CSNK1G3, VIRMA, TUT7, AC109486.1, DENND10P1, ACTR3B, DNAJC5B, ABR, CHRNA2, SLC25A38, PXDNL, TAC4, CRISP2, OAZ1, THRAP3, RNF215, CTD-2319I12.10, AC008280.1, AP1B1P1, KIAA1614, OCIAD1, NKAIN3, POLR3D,
BCR, OR56A4, PCDHGB7, C2CD3, BCAS3, RP11-252A24.2, GLT8D2, RPEL1, C3AR1, PPFIA4, ASPA, RP11-340I6.6, WWP1P1, IL17RA, CEACAM1, RP11-90H3.2, DOCK10, METTL3, USP17L21, METTL21EP, PMS2P9, IFT54, AURKB, RPL23AP35, TLK2P1,
HNRNPUL2, RBMX2P3, HPS4, RAB35, CXCL12, MARK2P15, RP11-140L24.4, DNAH2, YTHDC1, FLI1, ZFAND2B, CEP350, CTA-440B3.1, LGMNP1, PEX7, EFHD2, TREML1, MTERF4, HTRA4, FES, TLK2, C22orf39, IGLV1-50, SLC9A6, HSPB1,
ZC3H13, RBM5, MTND1P10, ANXA2P1, RP11-346J10.3, PLAGL1, RAP1GAP, DCAF5, FBXO39, BIN2P1, ZNF200, RP11-334A14.2, SPRYD7, DIAPH2, SMARCAL1, LMO7DN, AC012501.3, CNNM2, SCUBE3, GPR157, FGL2, SMARCB1, ANGPT2, PKNOX1, RP11-1166P10.1,
NCAPD3, LIMK2, ANTXRLP1, LYVE1, ANKDD1A, VWC2L, OR13E1P, SPATA31G1, ITGA11, SLC25A18P1, NCKAP1L, CTC-543D15.1, NUDT10, TCEAL2, RP11-325M4.2, RP11-1360M22.10, UBE2NP1, DR1, HLA-K, CLK3, UCMA, CREB5, RASGEF1A, ARSFP1, BHLHE22,
THAP12P7, CYP2A7P1, CATSPER2, CTSLP2, RP11-2J18.1, ZFP14, PLIN2, ITGBL1, RP11-291L22.9, FNBP4, OR5J1P, RP11-81A1.8, RP1-281H8.3, DNAH17, RP11-478L17.1, STIM1, SERPINB10, RP11-552O4.2, CD244, OR7E105P, GVINP1, AC115115.4, RANP7, SLX9P1, RP11-153M7.1,
C10orf53, BRD7P2, AL023875.1, ARHGEF9, JAG1, THA1P, RAD17P1, RNF2, USP17L27, USP17L28, USP17L29, USP17L30, ZNF767P, SLC6A17, RP11-14J7.7, CTD-2014N11.1, RP11-363H12.1, CTSL3P, SCUBE2, KRT16P4, CTD-3105H18.18, MYMK, FREM3, RP11-665C16.9, SLC13A3,
AP000925.2, HLA-H, PDXDC2P, SCAND2P, PPP1R12A, RPL29P7, AC092646.2, DNAI1, MTATP6P26, PSMD13, OR2G2, TBC1D3I, GLUD1P2, PCLO, ZNF442, SRP68P2, RPS6KC1, LTBP3, POLR3DP1, RPF1, MYO15A, CCL13, AP2A1, AC007256.5, AL136097.1,
BMP2KL, FAM231C, SF1, RBM47, FBXW7, CFAP53, GNAQP1, AF238378.7, ARAP1, KLRG1, RP4-635A23.4, CDKAL1, ZNF675, PYHIN1, OR56B3P, RP11-84O12.2, NAT16, CACNG8, KRT8P29, BX004987.1, TMCO5B, MTCO3P43, PLXDC1, ODCP, RP11-451O13.1
